Organism: Xenopus laevis
Source: Alliance of Genome Resources disease annotations
Evidence codes: IEA electronic annotation

Associated genes (2):
- ptch1.L (patched 1 L homeolog): marker via orthology, IEA based on PTCH1 (Hsa)
- ptch1.S (patched 1 S homeolog): marker via orthology, IEA based on PTCH1 (Hsa)

Disease: nasopharyngitis
A nasopharyngeal disease which involves inflammation of the nasal passages and upper part of the pharynx.
Identifier: DOID:10460
Synonyms: chronic nasopharyngitis; nasopharyngitides
Parent terms: is a pharyngitis; is a nasopharyngeal disease
